Organism: Homo sapiens
Source: Orphanet rare diseases and associated genes

Associated genes (1):
- COL7A1 (collagen type VII alpha 1 chain): disease-causing germline mutation(s) (loss of function)

Disease: Localized dystrophic epidermolysis bullosa, acral form
A form of localized dystrophic epidermolysis bullosa characterized by trauma-induced blistering confined primarily to the hands and feet. Healing of blisters is associated with milia formation, atrophic scarring and dystrophic nails. There is no extracutaneous involvement.
Identifier: ORPHA:158673
Parent terms: is a Localized dystrophic epidermolysis bullosa
